Organism: Homo sapiens
Source: ChEA3 tissue library, fibroblast
Content: genes co-expressed with the factor in samples of this tissue

Co-expressed genes (300):
MITD1, CNEP1R1, ZNF442, SDHD, C6orf163, ANKRD10, PON2, PPA2, SKP1, MSMO1, CIBAR1, CHP1, N4BP2L2, SAR1A, NXNL2, OSTC, ZFAND6, TMEM263, TRA2A, SEC22B, SPAG16, SRP9, RP11-484L7.2, ZC2HC1A, UBE2D1,
TFPI, CAPZA2, PSMA3, TXNL1, SSR1, HNRNPH1, SDCBP, SLC30A2, SH3BGRL, RP11-106J23.1, PGCKA1, PCMTD2, PMPCB, MBIP, TLK1, STRN3, DECR1, BET1, ZNF226, MORF4L1, TMEM35B, ARID5B, RUNX1T1, AP002962.1, C1orf56,
TEFM, PSMG2, CAPZA1, MRPL32, TMX1, PSMD10, PDXDC2P, CSNK1A1, TANK, ATRX, TMEM60, DPY30, TMEM33, RAB18, PPWD1, OFD1, AL357140.1, C6orf62, RP11-611O2.3, ABRAXAS1, ETNK1, RP11-64K7.1, ADAM10, NDUFA5, SFTPB,
PDCD4, TMEM126B, ZNG1F, NDUFV2P1, PSMA4, ATP6AP2, BNIP2, IFNGR1, PRDX3, EEF1A1P36, PIP4K2A, GTF3C6, CLEC4C, RPL15, ACSM2A, EMC4, TRIP11, SUMO1, PRPF39, CD164, IFT25, MRPS18C, SMU1, PAPOLG, COMMD3,
CXCL17, RAP2B, PPP1CB, ZMYM5, ASB4, RNF13, METTL5, DRAM2, TMBIM4, HNRNPH2, WASHC3, RAP1B, IGDCC4, IAH1, TMEM230, ETFRF1, SPCS1, KYAT3, FCRL5, CYP20A1, ARHGAP15, NBPF17P, NDUFB4P3, RIN2, RWDD3,
PPIL4, CDC26, CSPP1, CACUL1, MDH1, FAM204A, SMIM11B, PAIP2, PSME2P2, PSMD12, CEP57, SERF1B, BICC1, MGST1, RO60, EXOG, CYP51A1, ZBED5, DDX50P1, ZNF286A, EIF1B, TSPYL1, ZNF610, ARF4, FRG1JP,
DCAF13, ERGIC2, IFT20, DDX5, RNFT1, MAPK1IP1L, SYPL1, RP11-10I6.2, KCNE1, DCUN1D4, TSGA13, PPP2R5C, EIF2S3, RBIS, DCPH1, RERG, RCHY1, SMG1P5, SMN2, PTBP2, SOX4, TMSB15B, CCDC144A, TRAPPC3L, SF3B6,
UBE2B, RAB1A, PUS3, TAF9, CCNG1, ZNF429, NDUFAF4, MOB1A, MMADHC, CYP46A1, RFTN2, TECRL, FNIP1, BLOC1S3, PRDM5, CREB1, FAM171B, TCEAL8, ANAPC13, RTBDN, COMMD3-BMI1, CTTN, TMEM128, LYL1, RBMS3,
THUMPD1, SLC35A1, RPS16P9, IDI1, SMIM26, RP11-33B1.1, MARCKS, WTAP, PHACTR2, NAE1, RP11-113D6.10, APOC1P1, POTEC, DEMA1, AC019097.7, PDHB, RP11-9D8.1, TMEM243, EVI5, MIER1, TOB1, B3GAT1, PSMA1, PTPN7, RPEP3,
MISO1, MRPL39, ZNF677, MTCYBP32, STXBP3, SFT2D1, UBE2D3, TTC19, GSTA4, UNC13C, CFAP221, ANKLE1, SRI, DGCR5, DGUOK, ING3, RP11-111F16.2, TRAPPC2B, YWHAZ, RP11-51C14.1, TAPBP, SELENOF, TM2D1, CFL2, YAE1,
SYNE4, STRC, ZNF708, GAPDHP20, SYCP1, CALM2, KRCC1, ADAM32, SERPINA10, MORF4L2, TBL1XR1, OCLN, CTC-428G20.1, CARF, CTH, NDUFB3, AP3S1, UBE4A, CTB-134H23.3, HSCB, FRG1HP, SCML4, TPH2, DMBT1L1, MTND4LP7,
MTIF3, JKAMP, S1PR2, CHURC1-FNTB, COMMD8, RP11-749H20.3, NIPSNAP3A, ZRANB2, ORMDL1, MEIS1, BKGD, SC5D, MTND3P23, RPL5, PSMA6, PRXL2A, SCFD1, WSB1, SLC22A16, CFAP206, NBPF2P, SRP14, DLD, POTEH, NDUFC1

Transcription factor: NR2C1 (nuclear receptor subfamily 2 group C member 1)
